mountain
Homo sapiens, Harmonizome dataset GeneRIF Biological Term Annotations

Set type: biological term
Association: gene-biological term associations from literature-supported statements describing functions of genes
Measurement: association by literature curation

Genes (19):
ACE, ACSL4, ADRB2, CASP8, CASP9, CXCL8, EGLN1, EGLN3, EPAS1, FLT1, HIF1A, HSPA1B, IL16, NOS3, PDK1, RNASE3, S100B, VEGFA, VHL
